Organism: Caenorhabditis elegans
Source: WormBase anatomy annotations

Genes expressed here (5):
- inx-12 (Innexin-12): WBPaper00034741 | enriched, WBPaper00061340; WBPaper00065841
- inx-13 (Innexin): WBPaper00034741
- inx-5 (Innexin-5): WBPaper00034741
- mls-2 (Homeobox protein mls-2): WBPaper00041013 | enriched, WBPaper00061340
- nhr-67 (Nuclear hormone receptor family member nhr-67): WBPaper00035106 | enriched, WBPaper00065841

Genes expressed here: enriched, WBPaper00061340 (274):
abch-1, abcx-1, acs-3, aqp-2, asm-2, atat-2, atn-1, bed-3, blmp-1, bus-18, C01C10.2, C05D9.4, C06E4.2, C07F11.2, C08G9.2, C09F12.2, C09F5.1, C09G1.4, C11E4.6, C11H1.7, C11H1.9, C13G3.1, C14A11.9, C14A4.13, C17G1.5,
C26B9.2, C29E4.15, C34C12.6, C37E2.2, C38C3.6, C48E7.7, C49C3.15, C49H3.16, ccch-1, cdh-8, ceh-30, ceh-31, cepr-104.2, che-14, clc-6, clc-7, clc-8, clec-266, clp-10, cnc-10, coel-1, col-105, col-113, col-14, col-154,
col-155, col-177, col-186, col-33, col-56, col-68, col-88, col-89, ctg-1, cutl-17, cutl-20, cutl-22, cutl-24, cutl-25, cutl-26, cutl-28, cutl-8, cutl-9, D1046.16, daf-42, dap-1, del-6, dhs-16, dhs-27, dnj-24,
dpy-31, E02C12.11, eak-6, egl-18, elf-1, elt-6, F09C6.11, F09C6.12, F10G8.2, F13D11.4, F13G3.7, F13H10.6, F16F9.4, F20G2.3, F21G4.1, F26A1.3, F26A1.8, F26A1.9, F26F12.3, F32D8.3, F33A8.7, F33D4.6, F33G12.6, F34H10.3, F36A2.10,
F38G1.3, F46C3.2, F46G11.2, F47D12.6, F48C5.2, F49C5.12, F49E10.4, F49H12.3, F54C8.6, F54D12.2, F55C10.5, F55D12.1, F56B3.2, F57F5.3, F57G12.2, F58E6.11, F59B10.5, F59E11.7, F59F5.7, fbxa-220, fbxb-101, fbxb-74, fbxb-75, fbxo-11.2, fkb-7,
fkh-9, flcn-1, flp-15, fmo-4, gfi-2, glam-5, gly-3, gly-6, gpx-5, grd-16, grl-18, gtnt-38, gtnt-51, gur-3, H10E21.5, hgap-2, hhat-1, hhat-2, hil-7, hog-1, hot-4, hot-6, hot-7, hpo-36, hrg-1,
hsp-43, hum-2, igcm-1, jud-4, K01A2.5, K01B6.4, K02E10.6, K03H9.3, K08F8.7, kal-1, kcc-2, kup-1, lec-4, lfi-1, lgl-1, lim-7, lin-26, lin-48, lpr-3, lpr-4, lpr-5, lpr-6, lron-15, M03F4.6, M110.8,
M60.4, mab-31, madf-1, magu-4, mam-5, mam-8, mapk-15, mboa-1, mbtr-1, mex-3, mfb-1, mua-3, nape-2, nex-3, nhr-11, nhr-183, nhr-201, nhr-23, nhr-49, nhr-62, nssp-35, nssp-91, oac-46, obr-2, otpl-1,
pac-1, pat-12, pbo-5, peb-1, perm-5, plx-2, ptr-10, ptr-11, ptr-2, ptr-22, pugs-2, R04B3.1, R05G6.10, R07B1.5, R07B1.6, R08C7.1, R09A8.5, R12C12.5, rabr-1, rhgf-2, rig-4, sdz-38, sel-7, snf-1, sox-3,
spi-1, spsb-1, srg-23, srlf-31, srx-76, str-148, strm-1, T01B10.5, T01C8.2, T04G9.4, T07F12.1, T08B2.12, T10B5.10, T10C6.7, T13C2.2, T14B4.5, T19C4.5, T19D12.3, T19D12.6, T24B8.4, ttc-39B, tth-1, ugt-58, ugt-59, uig-1,
unc-23, unc-83, vab-3, vab-9, W03G11.4, Y22D7AL.6, Y38H6C.15, Y38H6C.16, Y40A1A.3, Y43F4A.1, Y47D9A.1, Y48G1A.2, Y50E8A.1, Y51H7C.8, Y54G2A.11, Y57E12AR.1, ZC412.10, ZC443.1, ZC449.5, ZC84.7, ZK546.2, ZK896.5, zmp-5, ztf-30

Genes expressed here: enriched, WBPaper00061340; WBPaper00065841 (24):
- atf-8 (BZIP domain-containing protein)
- C01B10.11 (DUF7596 domain-containing protein)
- ceh-43 (Homeobox domain-containing protein;Homeobox protein ceh-43)
- clc-2 (Clc-like protein 2)
- clc-5 (Clc-like protein 5)
- cutl-21 (ZP domain-containing protein)
- dbd-14 (DB domain-containing protein)
- F32A5.4 (uncharacterized protein)
- grh-1 (GRHL1/CP2 C-terminal domain-containing protein;Grainyhead-like protein 1 homolog;Grh/CP2 DB domain-containing protein)
- K12G11.6 (BPTI/Kunitz inhibitor domain-containing protein)
- lact-2 (Beta-lactamase domain-containing protein 2)
- lgc-27 (Neurotransmitter-gated ion-channel ligand-binding domain-containing protein)
- lpr-1 (Lipocalin domain-containing protein;Lipocln_cytosolic_FA-bd_dom domain-containing protein)
- ltd-1 (Lim and transglutaminase domain protein ltd-1)
- nhr-91 (Nuclear hormone receptor family member nhr-91)
- phlp-2 (Protein phosphatase PHLPP-like protein)
- pqn-83 (CX domain-containing protein)
- ptr-15 (SSD domain-containing protein)
- pugs-4 (C6 domain-containing protein)
- R08A2.5 (START domain-containing protein)
- slt-1 (Slit homolog 1 protein)
- T23B3.2 (Plasma membrane proteolipid 3)
- Y32G9B.1 (DUF148 domain-containing protein;Ntox28 domain-containing protein;STI1 domain-containing protein)
- Y38H6A.5 (Activin_recp domain-containing protein;UPAR/Ly6 domain-containing protein)

Genes expressed here: enriched, WBPaper00065841 (374):
aars-2, abce-1, abcf-1, add-2, ari-1.3, arl-7, atf-2, axl-1, B0205.13, B0205.14, B0252.3, B0334.13, B0391.8, B0454.6, baf-1, BE10.4, bug-1, bus-8B, byn-1, C01A2.4, C03G6.17, C04A11.5, C06B3.7, C06E1.9, C07A9.12,
C08D8.1, C08E8.4, C15H11.16, C16A3.6, C18B10.6, C23H4.6, C25E10.4, C25E10.5, C25F9.11, C25F9.16, C25F9.2, C25H3.1, C29F9.6, C32D5.7, C33A12.3, C33D9.13, C34B2.11, C35B1.2, C35C5.9, C36C9.10, C42D8.1, C44H9.5, C45B11.2, C45B11.6, C49G7.10,
C49G7.12, C55A1.6, catp-8, CD4.11, cdh-3, cec-2, cest-27, cest-32, cest-33, cest-34, cgp-1, cng-1, col-137, crn-2, crn-4, cul-6, cyk-1, cyp-25A3, cyp-29A2, cyp-33A1, cyp-33C2, D2030.12, D2096.7, daam-1, dars-1,
dhs-12, dhs-19, dhs-26, dhsl-4, dur-1, E03H4.8, efhd-1, egl-38, eif-6, elac-2, exc-15, F08B4.3, F08G2.5, F10A3.17, F10E9.12, F11G11.5, F12E12.12, F13A7.11, F13A7.12, F14F9.3, F14F9.4, F14F9.8, F15D4.5, F17C11.12, F18H3.4,
F19B10.13, F21A9.1, F22B8.7, F23F1.4, F23F1.6, F25D1.5, F28C10.3, F40F12.9, F40H3.3, F43C1.7, F44D12.6, F47E1.1, F52D2.14, F53B2.8, F53E10.1, F53F4.11, F54B11.5, F55C5.2, F56A4.3, F56D2.5, F58B3.6, F59B1.8, F59C12.4, F59E11.2, fbn-1,
fbxa-150, fbxa-3, fbxa-33, fbxa-34, fbxa-35, fbxa-37, fbxa-49, fbxa-50, fbxa-63, fbxa-79, fbxc-58, figl-1, fmo-5, fshr-1, gars-1, gcp-2.2, gcp-2.3, gegf-1, glam-1, glp-4, glrx-3, grp-1, gst-10, gst-12, gst-14,
gst-21, gst-26, gst-27, gst-28, gst-32, gst-33, gst-35, gst-44, H05C05.4, H14N18.4, haf-2, haf-7, ham-2, hars-1, hex-2, hprt-1, hsp-16.11, iars-1, idi-1, ipla-5, irg-1, irg-2, K02E11.15, K06H7.7, K07A12.1,
K09B3.1, K09D9.1, K09F6.10, K09F6.13, K09F6.9, K10C3.5, K11G9.5, kcc-3, kin-23, kin-9, lat-2, let-355, let-653, lgc-21, lido-10, lido-9, linc-22, linc-6, linc-7, lipl-6, lron-10, lrp-1, M01G12.9, M03A8.3, M03E7.2,
M163.1, M163.11, mans-2, mbf-1, meic-1, mek-1, mocs-1, mrp-2, mrpl-48, nap-1, nars-1, nas-13, nfx-1, nhr-10, nhr-107, nhr-120, nhr-202, nhr-204, nhr-206, nhr-208, nhr-232, nhr-31, nhr-5, nhr-53, nhr-55,
nhr-63, nhr-7, nhr-84, nhx-9, nipi-3, nlp-16, nosr-1, nse-4, nstp-2, nsy-4, nta-1, parg-2, pars-1, pdcd-2, pgp-5, pgp-6, pha-1, pitr-3, pnp-1, pqn-35, pros-1, R01H10.4, R02D3.8, R03H10.6, R05A10.2,
R05A10.3, R05D7.7, R09E12.9, R10D12.1, R10F2.6, R148.5, rab-11.2, rad-50, ras-1, rdy-2, rha-2, riok-3, rop-1, sars-1, sbds-1, sdz-35, sdz-8, snf-3, spds-1, spi-2, spig-1, srbc-15, srh-296, srj-38, srr-1,
sru-27, srw-85, ssb-1, str-121, swt-1, T02B11.6, T04C12.11, T04F3.1, T05A1.5, T05A7.1, T05A7.7, T05H4.4, T07D10.10, T07G12.8, T08B1.4, T08B2.4, T09F5.12, T11B7.2, T16H12.9, T20B3.1, T21D12.7, T24A6.7, T25F10.3, T25G3.3, T28B11.1,
tag-151, tars-1, tbb-6, tep-1, tgs-1, tif-1A, tir-1, tofu-2, trip-4, ttll-5, ttr-18, ttr-26, ttr-43, ttr-45, ttr-51, txt-17, ugt-18, ugt-24, ugt-28, ugt-29, ugt-37, ugt-48, ugt-55, vha-5, vms-1,
vpat-1, W03C9.6, W04C9.8, W04G5.10, W05F2.7, W07G4.8, warf-1, xdh-1, xxxp-1, Y102A11A.9, Y113G7B.15, Y13C8A.4, Y17D7B.2, Y17D7B.3, Y17D7C.6, Y37B11A.3, Y38H6C.9, Y39A3A.3, Y39A3A.4, Y43F8B.9, Y45G5AM.3, Y46H3C.7, Y47D7A.13, Y53F4B.14, Y54E5A.5,
Y54G2A.21, Y55F3BR.11, Y56A3A.33, Y57G7A.1, Y58A7A.3, Y58A7A.4, Y69H2.3, Y73C8B.1, Y82E9BL.12, Y87G2A.16, yars-1, zak-1, ZC21.10, ZC47.11, ZC47.8, zipt-2.1, ZK1055.6, ZK1055.7, ZK470.14, ZK563.2, ZK669.5, ZK84.1, ZK856.7, znf-622

Structure: CEPsoVL
Cephalic socket
Identifier: WBbt:0004918
Parent terms: is a CEP socket cell; part of anterior ganglion (post); part of cephalic sensillum ventral left
